Organism: Homo sapiens
Source: ChIP-Atlas target genes
Method: ChIP-seq peaks within 1 kb of the transcription start site, averaged over public experiments; at most 1,000 genes are listed

Genes ranked by mean peak score (1000):
EIF2D, SRCAP, LOC730183, PPWD1, CENPK, TSR3, GNPTG, CLTC, EIF3E, SUMF1, SERBP1, GATB, MRPL3, ATG14, PRRC2A, HEXIM2, RIMOC1, NAGPA, GPATCH3, ZNF830, CCT6B, RBM48, PEX1, KNTC1, SRSF3,
USE1, C8orf33, LRRC37A3, METTL1, EEF1AKMT3, ZC3H6, IDH3B, CRBN, TRMO, MRPS11, MRPL46, DDX39B, NACA, ING3, CCDC59, MRPS30, RRP15, MRPL44, ZC3HC1, CDKAL1, ELP5, CTDNEP1, MICU2, PSMB7, MRPL27,
EME1, MAGOHB, NUDCD3, SPNS1, NCOA5, NME1-NME2, NME1, RPL5, EEF1E1, SAP30BP, RECQL5, U2SURP, VPS33A, RNF220, DMAC2, MRPS15, WARS2, MRPL48, DDX23, EIF4G3, SFSWAP, KRR1, ERAL1, POLR2M, ZNF2,
VMA12, POLDIP2, SLC25A26, NFYC, SMG5, KMT2E, USP54, MRPL42, TRMT1, DYNC2I2, GTPBP8, NARF, RPS3, WDR53, FBXO45, EPC1, PUF60, COPZ1, SUPT7L, SLC4A1AP, GABPB2, VPS50, HEPACAM2, TMEM242, METTL16,
SPTLC1, SNX5, MGME1, PMPCB, DNAJB12, YWHAE, PIP4K2B, UHMK1, EIF3H, SERP1, EIF2A, GDI2, POLR1F, MRPS14, INTS7, DTL, PELP1, IARS1, CACYBP, COMMD9, RBX1, ZCCHC4, RPL35A, DRC9, TMEM101,
TSN, XRRA1, SPCS2, NGDN, MRM3, GLOD4, TBC1D30, GNS, RPL23A, SRP68, RNPS1, NUP214, TYW3, MPDU1, LOC100996842, CRYZ, LARS2, RPL24, ERCC6L2, DNAJC11, OAZ3, MRPL9, ARID4A, DEDD, C12orf43,
HNRNPUL1, UFC1, TRIP4, PPP4R3B, NDUFA9, AKAP3, MTBP, MRPL13, PHF5A, ACO2, SSBP1, CRADD, NUF2, RPS15A, NMT1, DCAKD, PNPT1, SSNA1, ANAPC2, AP1G1, TOMM22, UBE3B, PCBP1, COPS7B, TSLIG2,
SRSF6, ARFGEF2, COA6, PUM1, IPO11, RCOR3, ZNF143, HDAC4, PMF1-BGLAP, PMF1, TPR, ODR4, PPIL4, SCFD1, GOSR1, PPIL1, FASTKD4, RBM5, RANBP6, RBM19, PRCC, HEXA, KAT8, HSPA8, CDK11A,
PPT1, ADPRS, NUP155, UBIAD1, BRIX1, MRPS28, TOPORS, TZMP1, RPL11, POLR3F, DZANK1, TRIAP1, SPRYD4, NDUFB5, MRPL47, LYRM4, FARS2, PPP2R5C, PSME3, FAM162A, MIX23, SRSF1, IBA57, ATF7IP, TAS1R1,
NOL9, TSR1, SGSM2, GTF2IRD2B, CCDC90B, DDX42, CCDC47, ITGB3BP, EFCAB7, VIRMA, TMEM138, CYB561A3, TTC31, CCDC142, VAC14, MORF4L1, DCTN4, PSMD4, MED23, MRPS22, PTCD3, POLR1A, LAMP1, ALG8, RBM28,
CDK5RAP2, DEK, LSM5, UBAP2L, LTAP1, MRPL1, COQ5, LANCL2, TPRA1, MCM2, NSRP1, ATP5MF-PTCD1, ATP5MF, ATP5MC2, ITFG2, POLR3D, COIL, TMEM217, TBC1D22B, XAB2, TOR1A, RPTOR, ADNP, DIABLO, MCM5,
TMEM222, RBM12, CPNE1, MRTO4, EMC1, ATAD2, TMEM126A, POLR2J3, ASPSCR1, MTMR2, PDAP1, BUD31, LUC7L3, TEPSIN, NDUFAF8, RTN4IP1, QRSL1, TSC1, GFI1B, PISD, CSTF3, DRC8, RICTOR, SMG8, THUMPD3,
TM9SF4, LMAN2, TATDN1, NDUFB9, VCPKMT, ADK, SEC23B, PHB2, USF1, NCSTN, COPA, ZC3H11A, HNRNPC, ECSIT, TMEM87A, GANC, RPS14, MRPL21, IGHMBP2, TCERG1, EXOSC3, RPUSD4, SIRAL1, BDP1, ELOB,
ASH2L, VPS11, COX20, ISY1-RAB43, ISY1, HPS5, GTF2H1, SEC13, MRPS10, SDHAF2, CPSF7, DCP1A, MRPL37, CYB5R5, SF3B3, COG4, SECISBP2, ATXN7L2, SEPTIN7, SRSF10, TMEM168, ZFX, EIF3F, PSMC5, FTSJ3,
IPO9, KAT6B, MTF2, MRPL45, COMMD1, CCT4, METTL2B, CENPH, DNTTIP2, KMT5B, NDUFS3, KBTBD4, SEC24C, ERGIC2, UQCC2, THBS4, MTX3, RAD21, PPP1R15B, MRPS18B, SNRPF, TMEM126B, RPS8, DLG2, COQ9,
CIAPIN1, NBN, MMADHC, WASHC5, NSMCE2, RPL23, NOP58, NCAPH2, LMF2, ZNF383, RLF, NSFL1C, TRUB1, POLE4, EIF1AD, BANF1, SMDT1, MKS1, HMGCL, FASTKD2, SLC35B1, POLD2, UBE2L3, NOC2L, NOL11,
MRPS35, NOM1, STX18, CDC73, NAPEPLD, GTF3C6, CCNT2, MAPKAPK5, UBFD1, RPS3A, EARS2, GTPBP10, PPAN-P2RY11, PPAN, NDUFA5, VPS52, RPS18, NUP160, EIF2B5, TRMT61B, BNIP1, UQCC1, DCAF8, SUGT1, CHD2,
SLIRP, ALKBH1, TAF2, PPP2R1A, BPTF, NDUFS7, SNRPG, DDX21, QRICH1, TMEM203, NDOR1, NRAS, TRIP11, KIF15, KIAA1143, TMEM128, HACD2, KHDC4, ZDHHC6, VTI1A, LATS1, SENP1, PFKM, RCE1, TRA2B,
HIKESHI, OSBPL9, TRMT2A, RANBP1, PSMD5, CCDC43, TAF8, FEM1A, DNAJC30, BUD23, YBEY, MCM3AP, PRPF38B, UMPS, WDR43, TSR2, BRWD1, LIN7C, POLE3, C9orf43, MRPS7, GGA3, MED1, PPP1CC, ZFAND2A,
COQ2, GRWD1, FNBP4, METTL2A, RBM8A, GARS1, TMX2, MED19, NECAP1, ZNF207, ARFGAP2, SKA2, PRR11, CWF19L1, RRM1, CWC25, NDUFS4, TRUB2, COQ4, SLTM, RABL3, GTF2E1, GABPB1, C1orf53, ZNF518A,
S100A13, CHTOP, APPBP2, PCCB, MTIF2, WDR48, SCN11A, TVP23B, CWC22, HNRNPA1, CBX5, ZWILCH, RPL4, ACYP2, TOP3A, SMCR8, FAM204A, YIPF3, TTI1, RPRD1B, POLR1C, DUS2, DDX28, CTCF, TIMM44,
FANCD2, ALG1, DARS2, CENPL, RAB30, PTCD2, MRPS27, YARS1, S100PBP, HTRA2, PSMF1, SUGP1, MAU2, TERF1, SLC7A6OS, PRMT7, ZCCHC10, MAN2C1, BABAM1, SLC25A53, SNRPE, GDAP1, HSPBP1, GFM1, TMEM208,
FBXL9P, ZFYVE26, CPSF1, KMT2D, PIH1D2, NKAPD1, PREPL, CAMKMT, TRA2A, METTL25B, ISG20L2, GTF3C5, FNTB, PYCR3, PPP1R8, YIPF2, TIMM29, RPL22L1, ZCCHC3, SOX6, C11orf58, NUP107, RIF1, MRPL10, LRRC46,
FUBP1, DNAJB4, MESD, TBC1D15, TIMM17A, PGBD4, EMC7, NAT10, ZNG1E, NUP35, TAF9, RAD17, AK6, GTF2H3, EIF2B1, EMSY, TIMM22, SMN2, SMN1, AARS2, CALU, SAMD8, RBM25, PFDN4, ZFAND1,
PINX1, DDX17, HAGH, FAHD1, SF3A1, CCDC157, SMPD4, MZT2B, RPSA, VTA1, NMBR, RRN3, PMPCA, ENTR1, NUCLEOLIN, TNKS, PPP4R3A, ZCCHC17, SNRNP40, KANSL2, WDR18, TSEN15, UBQLN1, TTC17, TBL3,
GCFC2, MRPS33, SMIM10L1, PRH1-TAS2R14, SCYL3, MYNN, THG1L, PEX3, ADAT2, NOC4L, DDX51, ZNF408, ARHGAP1, EIF4A2, SETD3, CCNK, C2CD5, ZFPL1, CDCA5, BORCS7, ALG10B, KDM5C, NUP205, WDHD1, SOCS4,
COPS8, RPS20, TARS1, TOMM6, MSTO1, ABT1, CETN3, ATRX, HBS1L, CSTF1, AURKA, OVCA2, RPL41, IWS1, DUSP12, CEP126, TACO1, RUVBL1, MTREX, FBXW2, DHX29, SPAG7, RBM12B, USP32, EIF4B,
RPF1, PPIE, CDC23, ZNF507, ZBTB35, CTNNB1, VPS37A, CNOT7, C1orf174, MRPS18C, HELQ, TXNDC15, PRADC1, CCT7, GPATCH4, RPL26, RMI1, HNRNPK, NOLC1, TRMT5, SLC38A6, PPRC1, RPL21, FAM227B, DTWD1,
BRF2, RBM42, CASC3, TMBIM4, NDUFV2, RPL18A, CYC1, CAPZA2, PAIP1, DDX18, ENDOV, CSNK1D, RBM3, KDM4D, CWC15, BLOC1S6, ELAPOR2, RBM22, NDUFA12, PSMC3, PHIP, MPHOSPH10, MCEE, SRSF7, RBM15B,
ANKRD13C, LIN52, DDX49, COPE, ALDH6A1, ASNS, C1D, ZBTB2, DDX1, RANBP2, PAK1IP1, C6orf52, POLR1H, PCIF1, MED13, STX16, PYM1, COMMD10, HSPA9, DDX46, SRPRA, NEURL2, CTSA, POC5, ELP3,
TDG, SNRPB, TMEM41A, PRPF8, NDUFS2, MDM4, SRP9, RBM18, MRRF, RNF7, DDX5, SND1, EFTUD2, DNAAF19, FBXO4, SPHK2, RPL18, RPRD2, ZNF574, URM1, TSFM, EIF4G2, COX10, SNRPC, NUBP1,
GET3, SVBP, ERMAP, TP53RK, DBT, CREBZF, DYNLT2, ERMARD, HIF1AN, FAF1, TTC32, SNRNP35, SLC33A1, KMT2A, BSDC1, GADD45GIP1, PCNP, IKZF5, ACADSB, RPL15, NKIRAS1, PSMA2, MRPL32, DMTF1, MIS12,
FAF2, DERL2, HAX1, ZNG1B, SRSF11, SARNP, ORMDL2, FBXO38, WDR36, HIGD2B, BBS4, RHBDD3, EWSR1, NOTCH2NLB, SEC22B, RPL37, PPP2R2A, PPP1R21, SUPV3L1, CCDC77, KDM5A, SRRD, HPS4, ZSCAN26, RPAIN,
NUP88, XPC, LSM3, ANKRD40, DBR1, CSDE1, ZRANB2, RSL1D1, CDK11B, DNAJC9, OXNAD1, DPH3, CNOT3, MDC1, ZSCAN9, TMEM18, DUS4L-BCAP29, DUS4L, COG5, ZC3H4, TNPO1, STXBP3, PWP1, LIN9, NUP54,
COMMD4, C5orf34, NOB1, TEX14, SF3B1, RAD51C, NIP7, MED24, COG8, BRPF1, ADAR, RPL32, ALG10, DDX52, TBP, PSMB1, MRPL40, HIRA, UFL1, FAM149B1, ECD, ING5, RTTN, SNRPD1, TM2D1,
SEC24A, ZNF451, TOR1AIP1, WHR1, DXO, NOTCH2, RCC1L, GOSR2, MRPS23, KLHL12, NDC80, METTL4, PTEN, KLLN, RNF169, TP53BP2, NUDCD1, SF3B2, SLC39A13, EPC2, YTHDF3, TIMM50, SREK1, SEC31A, MRPS18A,
PEX19, GCN1, CCDC174, PON2, DHX9, TATDN3, NSL1, ENOSF1, NLE1, ZMYM4, PNISR, FPGS, RPS11, CEP350, SFPQ, LONP1, CATSPERD, TIA1, PTBP1, ZNF165, DIDO1, COMMD2, RPF2, PPP6R3, NOL8,
CENPP, PANK3, REXO1, WTAP, SOD2, TASOR, WDR77, ATP5PB, ASXL2, PEPD, DAXX, RPL6, THOC3, RBL1, DHX36, CLPB, WDR11, CALM2, NGRN, ARMC8, COQ7, POLR2K, ENSA, EMC4, AKIRIN2,
MIA3, OS9, TUT1, GHITM, SLX9, CIPC, RNF26, ICE2, ANAPC10, ABCE1, WDR75, GTF2H2C, BBS1, TRAPPC2L, GALNS, PPP2R3B, CARD8, SCAND1, CLN3, PSKH1, PABPC1, USP40, WBP11, RPS28, NDUFA7,
C12orf60, RAB22A, INO80, VPS28, RPS24, TNPO3, ALKBH3, ST3GAL3, GTF2H2C_2, NCBP2AS2, NCBP2, BTF3L4, SLC6A9, BTF3, YEATS4, CCDC88A, PTRHD1, CENPO, ZBTB40, ZDHHC3, EXOSC7, COG2, RPS29, PDHB, GOLPH3

Factor: RUVBL2 (RuvB like AAA ATPase 2)
